# Eif4e

Organism: Mus musculus
Source: miEAA, miRTarBase mature

microRNAs (7):
- mmu-miR-329-3p
- mmu-miR-466f-3p
- mmu-miR-467f
- mmu-miR-669c-3p
- mmu-miR-466q
- mmu-miR-7a-5p
- mmu-miR-362-3p
